Organism: Schizosaccharomyces pombe
Source: Gene Ontology annotations
Aspect: cellular component
Evidence codes: IBA biological aspect of ancestor; ISS sequence or structural similarity

Genes annotated directly (2):
- sap18 (SAP128 family histone deacetylase complex subunit): part of, ISS
- rns1 (exon junction complex associated RNA-binding protein Rns1): part of, IBA

GO term: ASAP complex
A protein complex involved in regulation of mRNA processing and apoptosis. It binds to RNA in a sequence-independent manner and is recruited to the EJC prior to or during the splicing process. In humans the core proteins are RNPS1, SAP18 and ACIN1.
Identifier: GO:0061574
Parent terms: is a protein-containing complex
